Organism: Bos taurus
Source: Gene Ontology annotations
Aspect: molecular function
Evidence codes: IBA biological aspect of ancestor

Genes annotated directly (2):
- SMARCAD1 (SWI/SNF-related, matrix-associated actin-dependent regulator of chromatin, subfamily a, containing DEAD/H box 1): enables, IBA
- SMARCA4 (SWI/SNF related, matrix associated, actin dependent regulator of chromatin, subfamily a, member 4): enables, IBA

GO term: nucleosome array spacer activity
A histone octamer slider activity that spaces nucleosomes along chromosomal DNA. This activity is involved in assembling chromatin in uniform nucleosome arrays to regulate transcription by RNA polymerases I, II, and III, as well as DNA replication, recombination and repair.
Identifier: GO:0140750
Synonyms: nucleosome array spacing activity
Parent terms: is a histone octamer slider activity
